MP:0002106 abnormal muscle physiology
Mus musculus, Enrichr library MGI Mammalian Phenotype 2017

Set type: genes associated with a phenotype

Genes (84):
Acta1 Actn3 Ak1 Arhgap26 Atp2a1 Atp7b Atrn Bace1 C1qtnf9 Cacna1s Cacnb1 Casq1 Cbl Chkb Chrng Ckm Clcn1 Cltrn Col12a1 Col14a1 Col6a3 Cpe Daam1 Dmd Dmpk
Dock1 Dst Dusp6 Fkbp1a Foxj3 Fst Gaa Gbe1 Hmox2 Hopx Itga7 Jsrp1 Kdm3a Kit Klhl40 Lama2 Large1 Mbnl1 Mrln Mstn Mtm1 Mtmr14 Mtor Myod1 Myoz1
Naca Neb Nid1 Nos1 Oxct1 Pask Pfkm Pomgnt1 Ppargc1b Prnp Rbl1 Ryr1 S100a1 Scn4a Selenon Sgcd Slc13a5 Slc2a4 Smarca2 Srl Sspn Stk11 Syne1 Synm Taf7l
Tcap Tnnt1 Trak1 Trdn Trim32 Trim72 Ttn Vegfa Zfp106
